Organism: Mus musculus
Source: miEAA, NPInter mature

microRNAs (5):
mmu-miR-185-5p mmu-miR-3473a mmu-miR-28a-5p mmu-miR-882 mmu-miR-877-5p

microRNA set: NONMMUG019645
